# DNA helicase activity (GO:0003678)

Organism: Caenorhabditis elegans
Source: WormEnrichr library GO Molecular Function AutoRIF
Set type: genes linked to the term through PubMed papers that mention both

Genes (17):
- atl-1 (Serine/threonine-protein kinase ATR;non-specific serine/threonine protein kinase)
- ceh-32 (Homeobox protein ceh-32)
- chk-1 (Serine/threonine-protein kinase chk-1)
- cku-70 (Ku domain-containing protein)
- daf-16 (Forkhead box protein O)
- daf-2 (Insulin-like receptor subunit beta;Protein kinase domain-containing protein;receptor protein-tyrosine kinase)
- fem-3 (Sex-determination protein fem-3)
- gmn-1 (Geminin homolog)
- him-18 (SAP domain-containing protein)
- him-6 (RecQ-like DNA helicase blm-1)
- let-60 (Ras protein let-60)
- lin-14 (Protein lin-14)
- lin-28 (Protein lin-28)
- mog-1 (putative pre-mRNA-splicing factor ATP-dependent RNA helicase mog-1)
- rcq-5 (ATP-dependent DNA helicase)
- somi-1 (Zinc finger protein somi-1)
- wrn-1 (ATP-dependent helicase wrn-1)
